GO term: regulation of NADP metabolic process
Species: Mus musculus
Database: Gene Ontology annotations
Description: Any process that modulates the frequency, rate or extent of NADP metabolic process.
Identifier: GO:1902031
Synonyms: regulation of NADP (oxidized) metabolic process; regulation of NADP (oxidized) metabolism; regulation of NADP (reduced) metabolic process; regulation of NADP (reduced) metabolism; regulation of NADP metabolism; regulation of NADPH metabolic process
Parent terms: is a regulation of purine nucleotide metabolic process
Regulates: regulates NADP+ metabolic process
Child terms with annotated genes: regulation of pentose-phosphate shunt (7)
Aspect: biological process
Evidence codes: IEA electronic annotation; ISO sequence orthology

Genes annotated directly (4):
- Hnf1a (HNF1 homeobox A): involved in, ISO; IEA
- Fdx1 (ferredoxin 1): involved in, ISO
- Me2 (malic enzyme 2, NAD(+)-dependent, mitochondrial): involved in, IEA; ISO
- Me1 (malic enzyme 1, NADP(+)-dependent, cytosolic): involved in, IEA; ISO

Further genes annotated to more specific terms (7):
- Aldob (aldolase B, fructose-bisphosphate)
- Hsd11b1 (hydroxysteroid 11-beta dehydrogenase 1)
- Mlst8 (MTOR associated protein, LST8 homolog (S. cerevisiae))
- Mtor (mechanistic target of rapamycin kinase)
- Rptor (regulatory associated protein of MTOR, complex 1)
- Tigar (Trp53 induced glycolysis regulatory phosphatase)
- Trp53 (transformation related protein 53)
